# GO0030169 low density lipoprotein particle binding

Organism: Mus musculus
Source: miEAA, miRWalk GO mature

microRNAs (7):
- mmu-let-7b-5p
- mmu-miR-124-3p
- mmu-miR-19b-3p
- mmu-miR-223-3p
- mmu-miR-301b-3p
- mmu-miR-7b-5p
- mmu-miR-9-5p
